microRNA set: Periodontal Diseases
Species: Homo sapiens
Database: miEAA, HMDD precursor

microRNAs (10):
- hsa-mir-155
- hsa-mir-132
- hsa-mir-146a
- hsa-mir-146b
- hsa-mir-30e
- hsa-mir-106b
- hsa-mir-142
- hsa-mir-21
- hsa-mir-223
- hsa-mir-203a
